Organism: Candidozyma auris
Source: Gene Ontology annotations
Aspect: biological process
Evidence codes: IEA electronic annotation

Genes annotated directly (3):
- B9J08_001557: acts upstream of or within, IEA
- B9J08_003861: acts upstream of or within, IEA
- B9J08_004402: acts upstream of or within, IEA

GO term: transcription elongation-coupled chromatin remodeling
A chromatin remodeling process that reestablishes the chromatin structure following the passage of RNA polymerase II during transcription elongation, thus preventing cryptic transcription initiation.
Identifier: GO:0140673
Synonyms: co-transcriptional chromatin reassembly; euchromatin maintenance during transcription elongation; maintenance of chromatin integrity during transcription elongation by RNAPII; maintenance of transcriptionally active chromatin during transcription elongation; transcription elongation coupled chromatin remodeling; transcriptional elongation-coupled chromatin remodeling
Parent terms: is a chromatin remodeling; part of transcription elongation by RNA polymerase II
